phosphodiesterase activity, acting on 3'-phosphoglycolate-terminated DNA strands
Macaca mulatta, Gene Ontology annotations

Catalysis of the hydrolytic removal of phosphoglycolate from the 3'-terminus of a 3'-phosphoglycolate-terminated DNA strand.

Identifier: GO:0090580
Parent terms: is a phosphoric diester hydrolase activity; is a catalytic activity, acting on DNA
Aspect: molecular function
Evidence codes: IEA electronic annotation

Genes annotated directly (1):
- APEX1 (apurinic/apyrimidinic endodeoxyribonuclease 1): enables, IEA
